Organism: Caenorhabditis elegans
Source: WormEnrichr library GO Molecular Function 2018
Set type: genes annotated to a Gene Ontology molecular function

Genes (10):
- dcs-1 (5'-(N(7)-methyl 5'-triphosphoguanosine)-;m7GpppX diphosphatase)
- gex-2 (Cytoplasmic FMR1-interacting protein homolog)
- ife-1 (Eukaryotic translation initiation factor 4E-1;eIF-4F 25 kDa subunit)
- ife-2 (Eukaryotic translation initiation factor 4E-2)
- ife-3 (Eukaryotic translation initiation factor 4E-3)
- ife-4 (Eukaryotic translation initiation factor 4E-4)
- ife-5 (Eukaryotic translation initiation factor 4E-5)
- lsm-1 (U6 snRNA-associated Sm-like protein LSm1)
- ncbp-1 (Nuclear cap-binding protein subunit 1)
- ncbp-2 (Nuclear cap-binding protein subunit 2)

Gene list: RNA cap binding (GO:0000339)
